# positive regulation of abscisic acid-activated signaling pathway (GO:0009789)

Organism: Mus musculus
Source: miEAA, GO Annotations indirect mature

microRNAs (1):
- mmu-miR-758-3p
